Organism: Homo sapiens
Source: Enrichr library PhenGenI Association 2021
Set type: genes mapped to variants associated with a trait
Resource: https://www.ncbi.nlm.nih.gov/gap/phegeni

Genes (60):
FAM234A, MIR182, IL1A, CHCHD4P2, RGS11, RNA5SP244, NAV2, PCNAP4, MEX3B, IGSF21, RIPK4, STAG1, DPP6, TMEM178B, YWHAQP1, PTMAP5, CD302, ACTR3B, F13A1, MIATNB, OR10V7P, ACSL1, VENTXP3, CES5A, DIRAS2,
FMN1, OR7E109P, GYG1P2, SYN3, KCNH1, MRPL49P2, AGR2, PPP2R3A, ZNF365, SNRPCP1, TIMP3, FGF20, LINC00540, GNAO1, ONECUT2, SLC7A5, IL1B, MCTP2, RPL31P9, JPH3, MTND3P1, LOC101928174, LY75-CD302, RPL31P48, RPL36P14,
EFL1, KLHDC4, SEPHS1P2, EPHB1, E2F8, TSPAN13, DSEL, LINC00112, RPS11P4, UGGT1

Set: Esthetics
